mismatch repair involved in maintenance of fidelity involved in DNA-dependent DNA replication
Homo sapiens, Gene Ontology annotations

A mismatch repair process that corrects errors introduced that ensures the accuracy of DNA replication.

Identifier: GO:0070716
Parent terms: is a mismatch repair; part of DNA-templated DNA replication maintenance of fidelity
Child terms with annotated genes: ribonucleotide excision repair (1)
Aspect: biological process
Evidence codes: IMP mutant phenotype; NAS non-traceable author statement

Genes annotated directly (2):
- MCM8 (minichromosome maintenance 8 homologous recombination repair factor): involved in, NAS PMID:26300262
- MCM9 (minichromosome maintenance 9 homologous recombination repair factor): involved in, IMP PMID:26300262; NAS PMID:26300262

Complexes and other annotated entities (1):
- MCM8-MCM9 DNA helicase complex: involved in, NAS PMID:26300262

Further genes annotated to more specific terms (1):
RNASEH2A
